Set: NAT1
Species: Homo sapiens
Database: Harmonizome dataset Pathway Commons Protein-Protein Interactions
Description: N-acetyltransferase 1 (arylamine N-acetyltransferase). This gene is one of two arylamine N-acetyltransferase (NAT) genes in the human genome, and is orthologous to the mouse and rat Nat2 genes. The enzyme encoded by this gene catalyzes the transfer of an acetyl group from acetyl-CoA to various arylamine and hydrazine substrates. This enzyme helps metabolize drugs and other xenobiotics, and functions in folate catabolism. Multiple transcript variants encoding different isoforms have been found for this gene. [provided by RefSeq, Aug 2011] (NCBI Entrez Gene Database, 9)
Link: http://www.ncbi.nlm.nih.gov/gene/9
Set type: interacting protein
Association: protein-protein associations from low-throughput or high-throughput protein-protein interaction data
Measurement: association by data aggregation

Genes (160):
ABCE1, ACLY, ACSL5, ACTA1, ACTG1, ACTR1B, AFG3L2, AIFM1, ALDH8A1, AP1G2, AP2M1, AP3B1, ATP2A2, ATP5F1A, ATP5PO, CALML5, CAMK2G, CCT3, CCT5, CDK2, CKAP5, CNP, COPE, COPG2, COQ8A,
COX6C, CYFIP1, CYFIP2, DDB1, DDX3X, DDX5, DHX16, DIAPH1, DIS3, DNAJA1, DPM3, EEF1G, EEF2, EFTUD2, EIF3L, FARSA, GTF2I, H2AC19, H2BC3, HACD3, HELLS, HK1, HNRNPH3, HNRNPR, HSPB1,
IGHA1, IGKC, IPO5, IQGAP3, KHSRP, KIF2A, KPNB1, LAS1L, LBR, LDHA, LDHAL6A, LDHB, LRRC47, LRRK2, MAGED2, MCM3, MMS19, MOGS, MSH2, MSH5, MTHFD2, MYL1, MYL6, MYO1B, MYO1C,
MYO1D, NAA10, NCLN, NDUFB4, NOMO2, NTPCR, NUCLEOLIN, NUP107, NUP133, NUP160, PCNA, PFKP, PGM3, PHB1, PKM, POLD1, PRPF6, PSMC6, PSMD2, PSMD5, PSMD6, PTCD3, PTGS2, PYCR1, PYGB,
RACK1, RBM39, RO60, RPL10A, RPL11, RPL12, RPL13, RPL14, RPL19, RPL23, RPL23A, RPL24, RPL3, RPLP0, RPS11, RPS14, RPS15A, RPS16, RPS19, RPS2, RPS20, RPS23, RPS27, RPS3, RPS3A,
RPS4Y1, RPS5, RPS7, RPS8, SAMHD1, SENP3, SF3B2, SF3B3, SFXN1, SLC25A1, SLC25A11, SLC25A22, SLC25A4, SLC25A5, SLC25A6, SLFN5, SMAP1, SNTA1, SPTLC1, SSR4, THOC1, TOR1AIP1, TP53, TRAP1, TUBA1A,
TUBG1, TUFM, UBC, UBE3C, VPS4A, WASF1, WASF2, WDR5, YME1L1, YWHAE
